Organism: Mus musculus
Source: miEAA, GO Annotations indirect mature

microRNAs (36):
- mmu-miR-466d-5p
- mmu-miR-686
- mmu-miR-17-5p
- mmu-miR-9-5p
- mmu-miR-875-3p
- mmu-miR-466e-5p
- mmu-miR-466i-5p
- mmu-miR-26a-5p
- mmu-miR-466p-5p
- mmu-miR-339-5p
- mmu-miR-362-5p
- mmu-miR-292a-5p
- mmu-miR-181a-5p
- mmu-miR-1187
- mmu-miR-452-5p
- mmu-miR-466a-5p
- mmu-miR-337-5p
- mmu-miR-124-3p
- mmu-miR-511-3p
- mmu-miR-1198-5p
- mmu-miR-466l-5p
- mmu-miR-466k
- mmu-miR-504-5p
- mmu-miR-3473c
- mmu-miR-434-3p
- mmu-miR-297b-5p
- mmu-miR-297c-5p
- mmu-miR-10a-5p
- mmu-miR-1199-5p
- mmu-miR-290a-5p
- mmu-miR-297a-5p
- mmu-miR-145a-5p
- mmu-miR-10b-5p
- mmu-miR-1955-5p
- mmu-miR-3090-3p
- mmu-let-7b-5p

microRNA set: cilium movement (GO:0003341)
